# protein-containing complex destabilizing activity

Organism: Macaca mulatta
Source: Gene Ontology annotations
Aspect: molecular function
Evidence codes: IBA biological aspect of ancestor; IEA electronic annotation

A molecular function that involves direct binding to one of the subunits of a protein-containing complex and promoting the dissociation of one or many subunits. This often happens by changing the conformation of the protein being bound, which decreases its affinity for the rest of the complex.

Genes annotated directly (1):
- NOTUM (notum, palmitoleoyl-protein carboxylesterase): enables, IBA; IEA

Genes annotated directly: enables, IEA (4):
PCSK1N, SPAST, MPO, FIGNL1

Further genes annotated to more specific terms (7):
DSTN CLPB KATNA1 FIGN KATNAL1 HSPA8 KATNAL2

Identifier: GO:0140776
Parent terms: is a molecular_function
Child terms with annotated genes: actin filament severing activity (1); ATP-dependent protein disaggregase activity (2); microtubule destabilizing activity (6)
